microRNA set: regulation of fat cell differentiation (GO:0045598)
Species: Rattus norvegicus
Database: miEAA, GO Annotations indirect mature

microRNAs (1):
rno-miR-27a-5p
